microRNA set: Fam91a1
Species: Mus musculus
Database: miEAA, miRTarBase mature

microRNAs (3):
- mmu-miR-190a-5p
- mmu-miR-190b-5p
- mmu-miR-466l-3p
